GO term: poly-pyrimidine tract binding
Species: Danio rerio
Database: Gene Ontology annotations
Description: Binding to a stretch of pyrimidines (cytosine or uracil) in an RNA molecule.
Identifier: GO:0008187
Parent terms: is a single-stranded RNA binding
Child terms with annotated genes: poly(U) RNA binding (1)
Aspect: molecular function
Evidence codes: IBA biological aspect of ancestor

Genes annotated directly (1):
- u2af2a (U2 small nuclear RNA auxiliary factor 2a): enables, IBA

Further genes annotated to more specific terms (1):
dis3l2
